# type III interferon-mediated signaling pathway

Organism: Canis lupus familiaris
Source: Gene Ontology annotations
Aspect: biological process
Evidence codes: IEA electronic annotation

The series of molecular signals initiated by type III interferon binding to its receptor on the surface of a target cell, and ending with the regulation of a downstream cellular process, e.g. transcription. Interferon lambda is the only member of the type III interferon found so far.

Genes annotated directly (1):
- IFNG (interferon gamma): involved in, IEA

Identifier: GO:0038196
Synonyms: type III interferon signaling pathway; type III interferon-activated signaling pathway
Parent terms: is a interferon-mediated signaling pathway; part of cellular response to type III interferon
